Gene set: increased mortality induced by gamma-irradiation
Species: Mus musculus (genes given as human orthologs)
Database: Harmonizome dataset MGI Mouse Phenotype Associations 2023
Description: greater sensitivity to doses of ionizing radiation (Mammalian Phenotype Ontology, MP_0001658)
Set type: phenotype
Association: gene-phenotype associations from phenotyping studies of knockout mice
Measurement: association by various assays depending on phenotype

Genes (36):
GPX4, PARP2, KMT2E, MUS81, ATM, PRKDC, PARP1, USP1, MDM2, NBN, PAXX, ABRAXAS1, MRE11, COPS6, RPL27A, H2AX, FUS, SNAI2, OCIAD1, TP53BP1, PER2, DDX39B, TP53, EWSR1, NABP2,
ANG, PARG, BRCA1, MCPH1, UIMC1, HMGN1, RBM38, ING1, CCNG1, KCNJ8, RNF8
